Disease: X-linked cone-rod dystrophy 1
Species: Mus musculus
Database: Rat Genome Database disease ontology annotations
Description: A cone-rod dystrophy that has material basis in mutation in an alternative terminal exon 15 of the RPGR gene on chromosome Xp11.
Identifier: DOID:0111008
Synonyms: COD1; CORDX1; X-linked cone dystrophy 1; X-linked cone-rod dystrophy, type 1
Parent terms: is a cone-rod dystrophy; is a X-linked monogenic disease; is a retinitis pigmentosa
Evidence codes: IAGP association of genotype and phenotype; IMP mutant phenotype; ISO sequence orthology

Genes annotated directly (2):
- Pbx3 (pre B cell leukemia homeobox 3): ISO from ClinVar
- Rpgr (retinitis pigmentosa GTPase regulator): IAGP from MouseDO; IMP PMID:20007830; ISO from OMIM; 3 more
